AK3 (Homo sapiens): relations recorded in MSigDB transcription factor motif sets

AK3 has its expression controlled by ATF2; ELK1; HIF1A; MAX; MYC; NFIL3; TCF3; TFDP1.